Set: H3K4me1_CD8 Memory Primary Cells
Species: Homo sapiens
Database: Harmonizome dataset Roadmap Epigenomics Histone Modification Site Profiles
Set type: histone modification site profile
Association: gene-histone modification site profile associations by modification of histone near gene in cell or tissue
Measurement: histone DNA-binding by ChIP-seq

Genes (2162):
LINC00324, ALG11, IGSF9, EPHB6, MTA3, RHOB, PRSS30P, OR1F2P, DYNC2H1, ORC1, SLC44A1, COMMD2, AP4E1, ANKRD35, ONECUT2, HAND1, BMI1, NPR1, GALNS, MRTO4, DNAJC1, FHL1, CELSR3, DIS3, DNAJC28,
SARM1, MTNAP1, DTX1, HOXD8, BRSK2, LOC644961, C1R, NTAN1, SF3B6, ENTPD7, LRRC3, RECQL, CCNG2, DCAF15, CALR, SHB, DOC2GP, PSMD1, MIR196A2, COPS7A, NME1, RIMS3, MTHFD1L, NAGPA, ELOVL3,
RPS6KB1, GBP1P1, PIK3R6, FANCB, N4BP2, ADK, NEURL2, MACROD1, DOK1, CCDC34, ABHD1, DNAI2, CYP39A1, SAP130, ENGASE, DLL3, MIR4480, LRRC27, NGDN, AKT1S1, ERCC2, DBI, HYAL3, HACD2, SLC52A2,
DLX4, MTUS1, F5, SLC16A1, CDC25C, LY96, BPHL, DUOXA2, SLC10A7, DPY19L4, MIR760, NUDCD2, LRRCC1, KCNH3, SLC25A37, INPP4B, CHKB-CPT1B, PRDX6, SGO2, SP5, CCDC142, NKIRAS1, CAGE1, MDK, OPA3,
CAMK1D, SIRT5, SDK1, S1PR3, FBXL6, LZTFL1, LMNTD2, NUP133, CA13, CFAP299, GAR1, SMPD4, CHLSN, IRF2BP1, MFNG, PPP2R5E, AMPD2, MRPS12, GTSF1, SIX3, SNORA33, MUL1, HCN2, SHISA4, CHEK2,
NUDT2, NPPC, HLA-L, ANKRD49, TRMO, SLC9A3-OT1, MEX3B, BTRC, DUOX2, PCDH17, SLC26A6, BICD1, MED8, SNORD30, ITGAX, C19orf48P, CLC, C4orf46, ELP4, GABPA, PAXBP1-AS1, GNS, GCA, NIPSNAP2, AACS,
OSR2, DDX12P, GPR150, ECI1, SNORA64, ATG13, C7orf57, LOC643923, CFDP1, CAMKK1, EDC3, MCC, ICAM3, CPED1, TAMALIN, H4C3, MAPRE3, PCOTH, OAF, HSPA4L, P2RX6, BRIP1, CCDC124, CD160, CFAP69,
POLR3F, HCFC1R1, CYB5A, LYRM4, CIPC, PHRF1, SNORD1B, CASP12, OLIG1, PSMB8, RNLS, ANKRD29, LOC100268168, MIR4741, CIMAP3, APLN, CIAO3, NMRAL2P, RFX8, ERAP1, DSN1, LIAT1, LTK, BIN1, NUF2,
NUP188, IQUB, HOXB2, LOC391322, RRP7A, GEMIN8, SNORA84, MED23, MIR1915HG, MNDA, FHIT, PIGB, SNORD18B, NDUFAF1, ABCD2, CCDC122, GREM2, ABHD6, DDIT3, KCNQ1, GFOD2, ARMC9, SENP2, LOC100506368, FZD7,
CENPA, SOWAHA, HMCN1, GYS1, PPP1R13L, GMPPA, PNKD, CKMT2, SEC61B, PTOV1, HJURP, ERI1, DOCK3, MED22, ATP6AP2, CENPO, CAPN1, NRP2, AFDN, PEX13, MED19, CELSR2, ACY1, NUDT7, ARHGAP19-SLIT1,
SNX8, LOC100505782, RUSF1, EVI5L, ARL6, NDUFV3, NOC4L, FRMD4B, RSPH3, DLK2, PI16, SEC14L5, HARBI1, SEMA3F, LRRC23, HARS1, SNORD105, BRCA1, SKOR1, CENPS-CORT, MIR1908, HELQ, DNAI7, ACSM3, IRF6,
CLSTN3, HTR7, BAIAP3, MXD4, NRAS, MAP3K11, CCDC180, TMEM267, CCDC138, IMMP1L, PARPBP, DPY19L3, ALG8, MATCAP1, PRMT2IP, NFATC4, MDH2, MIR196B, CHD9, CDC42BPA, RIPK4, GMEB1, MIR320A, MAP3K6, PLEKHO1,
MYDGF, B3GNT4, SEC24A, DAAM1, JAZF1, NECTIN1, HSD11B1L, MRPS18C, ERMARD, COPA, DUSP22, PEMT, FECH, RAB40C, IFT27, KHDRBS3, FAM229B, CENPS, CMTM4, HLF, DNTTIP1, SLC46A1, SAMD4A, RANBP1, BCAN,
CNOT3, LURAP1, FIGNL1, JAM3, SGCB, CEP131, MT1X, MICOS13, FAN1, ACADS, NRSN2, CDK19, LACC1, FOXL2, RPL26L1, DBIL5P, PA2G4, FGF5, RAB3A, FANCE, NDUFB7, GRM8, PRKD3, CRTAP, GCSH,
ECHS1, LOC643770, LOC100506388, RGS5, DDX27, NEURL3, SELENON, COL25A1, SLC25A5-AS1, IRAK2, EIF1B, PSD4, ITGA2, BAD, DUSP3, GSN, FOXD1, MYEF2, CCDC92, NOL11, SLC4A4, MIR103A2, LIN9, CTSS, MSRA,
CLUL1, DERA, LIMK1, METTL26, RAPGEFL1, ARPC4, POP5, COL4A3, APBB2, CPAP, ARFGEF2, IMP4, C3orf62, BCAS3, H2BC9, KLHL27, SH2B1, JAZF1-AS1, SLC43A2, SHISA5, GLB1L2, DHRS7B, SLC2A12, NXT2, MAP1LC3B2,
BLVRB, NDNF, RUNDC3B, EXT2, EMX1, CTSO, CLN6, CRIPT, MYLK-AS1, C19orf44, KLHL26, CDK5RAP3, PEX7, KANK1, HEBP1, NR1H3, ACAD10, DENND2C, EXO1, BSN-DT, DOK4, NEIL2, FUCA2, RTN4IP1, LOC339807,
LYAR, KLHDC9, PIGU, CTTN, MTX1, MYCNOS, KDELR3, ILK, FKBP3, B3GAT1, MTFR2, AP1G2, MIR212, BLZF1, DPH2, RFC2, NRG2, KMO, FGF8, KCNA6, JKAMP, FJX1, FAM227B, SLC39A13, C1orf53,
GNRHR2, PGLS, RBIS, OAS1, PBXIP1, DYSF, LAYN, APOBEC3C, SCLY, RSPH1, EMC6, RPL37, AIFM3, FAM185A, ACSS2, RRAGD, NRGN, RBM47, SPAG16, TMEM272, LOC100506474, ALS2CL, CTNNA1, LENG9, MRPS11,
SLIRP, LCA5, FAM218A, VMA22, LIPT1, PTGS1, ATP5MC1, LINC00652, RAET1E, SPOUT1, LOC100507250, DAB2, SNX29, BICRAL, DNAL4, CHFR, LOC100505715, MRPL4, ASB13, CYP2S1, SERPINE2, CLIP2, CDK10, C19orf47, NPY,
GIT1, BMAL2, ANKEF1, HCK, EFNA5, CCDC146, AIFM1, SLC2A6, MUM1, SLC26A2, OAS3, QTGAL, PITPNA, MRM2, SAP30L, CLBA1, DPEP2, COPS6, EPM2A, GLS2, PDCD11, NCAPH2, ABI2, C5orf63, MIR3656,
DIAPH3, LRRC41, BRF1, HIKESHI, GPN1, EFHC2, SH3PXD2B, PCBP1-AS1, ANAPC15, ALKBH8, BRDT, DNAJC11, PDX1, KRTAP16-1, SEZ6L2, SNX22, SLFN13, MAP10, KPTN, DCLRE1A, ESRP1, INO80E, ATG2B, ITGB3BP, RUVBL1,
AFG1L, KIF16B, C16orf46, H2BC8, DIAPH2, CDAN1, PODNL1, GPR137C, PER2, PEX14, C2CD4C, CHGB, FOXI3, NUDT1, CYP26A1, EVX1, MVD, GPRC5B, H3C3, NABP1, LOC389765, EPHX4, DNAJC4, PAK1IP1, LARP1B,
OTOP2, PARD6A, ATG9A, ERCC4, SNRNP25, DEXI, OSGIN2, CDS2, SMIM20, KIF13B, RIBC2, CROT, SMARCD3, HLCS, DNAH6, COA3, PRPF40B, ADAM15, GPR137, FAM50B, CTDSPL2, ABCD1, CENPW, DUSP2, GSDMA,
ICAM1, NTHL1, ALKBH4, MIER3, ANTKMT, PRELID3A, PPM1L, BRMS1L, CTRB1, MAN2B2, GPAM, RENBP, ADAMTS10, AUP1, HVCN1, PARP6, LOC652276, MVB12A, LOC653486, RRAGB, MMRN1, NT5DC3, OR10P1, PTGR2, CZIB,
CTSA, MISO1, CWF19L2, FAM111B, FRS3, DHX38, KRABD4, AASS, DIP2A, PRR12, ENTPD5, GALE, TEPSIN, SLAMF8, PFN2, NUDT16, FOXE1, ETFRF1, C18ORF21, DOC2A, RAI14, ERG28, CABIN1, CBX2, SLC9B2,
ASAH2B, LOC643542, ATG4D, JMJD1C, LOC100270804, RRM2, CERS2, PLD3, FGFBP2, NUDT14, ERGIC3, CCL27, PFN4, GPAT3, GSTT1, CCT3, SIRAL1, HSCB, DLG2, SLC38A6, PHETA1, LOC100507373, POLDIP2, CHRNB2, AURKB,
DRC2, NOP2, FLYWCH1, ACTR6, FMO4, SCPEP1, GPR162, FANCD2, CELF3, H2AC17, LOC100128531, LOC285626, CCT8, ARHGEF16, HSD17B14, MIR4322, CHKB, ARHGAP33, RPL36AL, CCDC39, MIR4738, NUMA1, MYRF, HERC6, SCAMP1,
CRYZ, RNF130, GPS1, SHC2, NME1-NME2, GABPB1, CHAF1B, PITHD1, RABL3, SNORD46, AASDH, DUS1L, FANCG, MKS1, RAB23, ID2, FAHD1, GOLT1A, NOL3, PEBP1, PALM3, KIF1B, AVIL, DHFR, SPAG5,
CDK11B, CFAP263, COL27A1, FAM167A, EFNB2, GEMIN7, ACOT2, MAN1A2, NENF, NSUN5, HLA-H, DENND6B, CFAP410, ACAD8, ENHO, PTDSS2, SLC27A1, ERRFI1, MRPS17, CADM4, HMGN4, LOC344967, KLHL32, DTX3, SNORA7B,
CCDC144BP, C17orf75, GM2A, BBS4, CRAMP1, LRRC34, IFT52, CCDC181, NAPA, ARC, BACE1, MYO1D, AFDN-DT, NETO2, METTL14, GALNT9, RNF138P1, MIR4734, EMC8, EBPL, RHOT2, HLX, CATSPERE, DCBLD2, CERS1,
FBXO10, MIR4479, KNL1, PSPH, PPDPF, SMYD5, POC1A, HLA-DRB5, GDAP1, LRGUK, ALDH6A1, AP3M1, PRPF31, NCOA7, MIR4707, SERPINB8, SCARF2, SLC1A5, SERPINH1, KIF18B, KDM2B, SNORA51, LRFN3, ARIH2OS, CPNE8,
GNG3, MEF2B, APOO, SLC25A51, FSD1L, CD7, PRP4K, PCBP1, SH3RF2, FAM76A, PGPEP1, P4HTM, FOXH1, IGHMBP2, DDX51, DUSP15, DDX11, ETNK2, CBY1, COPRS, ISOC2, DAGLB, RPGR, CHTF18, PHF6,
CFAP61, NDUFA7, LOC730101, PYDC1, SVBP, GOLGA2, BCL7A, PITPNM1, PDCD6, BIN3, MSS51, ACAD9, PPIAL4G, RFC4, FBXO21, NKX6-1, BAP1, MTMR14, FAM131A, PDXK, CADM2, PIN4, DISP2, IL3, DBNDD2,
NXT1, ACCS, RPS11, HSPBP1, MARCKS, CMPK2, CITED4, FAHD2A, SNORD31, PSMG3, PRDM12, LOC729506, DMC1, HS1BP3, C15orf62, SNORA10, DSEL, NEDD4L, IFT20, RPS26, PNMA2, NCSTN, BTBD2, SIRT2, FAM161A,
RWDD4, EXD2, PACS2, RAD51AP1, SNX32, PAK1, PTPRF, LOC100506207, MRPL37, SNORA63, C1QL4, KATNAL2, CCR4, DCUN1D2, ANKRD31, GRK2, CC2D2A, DCTN2, SLC4A1AP, MIR3131, RSPH4A, NOVA2, LINC00526, CXCL16, CENATAC,
MRPL11, COXFA4, PLIN3, MYADM, MRPS25, LGALS2, NUDC, RNF32-DT, RPS2P32, CHN1, PCED1A, SH2D5, FAM135A, NUDT8, FARS2, SCRN2, ALG10, CLDN5, HAGH, GLOD4, SNORA4, MT1JP, DENND10, NELFB, ARMCX3,
PYCR2, FGF19, DLAT, SNORD1C, TRIR, SNORD74, PER3, KLF9, L2HGDH, POLL, LRRC61, EPB41L4A, MADD, RAB40B, RBFOX2, ITPKC, ORC4, NUTF2, SANBR, SNUPN, FAM221A, MGMT, CEP76, CMC4, AHI1-DT,
GLI1, RIOK1, CRABP2, MAPK9, CIAPIN1, CD302, SNORA26, MAGI3, LRSAM1, GAS6, FAM215A, ALDH3A2, COMMD4, HTR7P1, ERCC1, NEU1, FHOD1, PRRT4, LGALS9C, RCAN1, LLGL2, GDF1, HDHD3, EPB41L5, MT1E,
CD2BP2, GTF2E1, LIMS1, MOAP1, RASSF5, HTRA1, FLJ44511, RNF152, ATP9B, BCKDK, EFR3B, NCOR1, SNORD21, NME9, RUNDC3A, RRN3P2, PLK4, EME2, KLHL35, PDE5A, MOSPD2, PDAP1, MTIF2, MZF1, DET1,
CFL1, ERH, NKX3-1, LINC02913, RABEP2, LMO1, PPP1R12C, MYOF, GATB, CLYBL, HSF5, RIIAD1, KCNH1, NSMAF, AIG1, IGSF8, DISC1, HBEGF, ENOX2, ART5, SNAI2, DBX1, NIM1K, AK5, RPS6KA2,
MAIP1, LENG1, VCF1, AP1S2, MT1DP, MIR762, CACFD1, CHST10, DNAAF8, NDUFS8, HECTD2, LYRM9, CC2D1A, NCKAP5L, DNAAF9, AOX1, FAM81A, RRP7BP, GOSR1, PLTP, PRPF38A, MCRIP1, GPC1, FNDC4, BBOF1,
LOC100128398, MTG2, RNF43, MIPEP, SNPH, CEP89, DNAAF5, ACHE, EFCAB7, HMMR, FKBP8, MARK1, PERP, CEP72, NT5C3B, AQP11, SLC10A4, FAM91A1, HELLS, CHMP5, ATP8B4, CAMK2N2, CEP170B, SOX30, RNF167,
C15orf40, LINC00612, DNER, KLHL8, RAB3B, LOC646903, DEPTOR, IMPA2, AKR7A2, FGF14-IT1, MIS18A, LRRC1, PCNA, DPY30, ABTB2, ISCA2, RTN4R, PLPP1, DGAT2, NIBAN1, CYS1, CD300LD, SHANK3, DBF4B, SP8,
MPP1, GKAP1, C2orf76, EMC4, CAMK1, ESPN, BST2, CFAP53, GADD45G, MCM8, CFAP206, PLAGL1, METAP1D, GPR161, NT5C1A, PASK, FUZ, ATP13A2, NUDT16L1, GTSE1-DT, PLBD2, CDKL1, SEMA4F, LIPA, CLASP2,
GADD45A, SEC61A2, KCNMB4, RIN1, SETD6, HSD17B4, SDHB, RIC1, GON7, ABHD11, MCRS1, PHF20, FCSK, MIR3692, NDUFA6, ARL9, HSPA2, SAMD14, CLDN12, ADAM23, ADAM8, AMBRA1, LRWD1, ACTR10, MIR600,
MIR647, GHSR, SPINDOC, FAM201A, CABLES2, NOS1AP, SLC67A2, CDKN2B-AS1, RRP8, PROX1, HILPDA, PPP1R1B, IFT88, LMF2, PNKP, LOC339874, CHMP4C, LRP4, SNORA13, LOC728024, GOLGA1, RRP9, NCMAP, CHRNA6, PUS10,
NDUFA11, EHD3, PODXL, HMG20B, FDX2, GPR63, PSMD4, CENPB, NR4A3, DYRK1B, ITIH5, SMC1B, SETDB1, CIT, LGALS8-AS1, GAS2L1, LRRK2, MID2, MGAT2, ATP6V0E1, ATP2C1, LINC00597, SKA1, NEK5, LINC00469,
PGM2L1, EPHA3, PLEKHA8, CACNB4, PRC1, PACRG, FZD5, CSTPP1, LOC100505622, DGCR6L, SKAP2, ARHGAP18, LRRFIP2, GOLGA8B, EPB41L2, LOC100288974, CMC1, NEK3, SLC15A3, COA6, KLF5, PUS3, RFESD, METTL1, PIGG,
DTL, PIH1D1, FTCDNL1, CSRP2, AMER1, PDZD9, FBXL18, MRPL38, ZNF875, LIPG, ARSA, ESR2, LZIC, DSCC1, KCNJ8, RNU6ATAC, DUSP12, RPPH1, PIGS, NUDT18, C12orf43, GATA4, LGALS3, HDAC3, PRDX2,
INPP5B, PIP4K2C, MSC, B3GNT1, WDCP, AUNIP, LRRC2, ETV5, DMAC2, LRRC20, HFE, SPACA9, NUDT17, SLC35B3, DTWD2, C1orf122, NUDT6, RFNG, SNAP23, PC, LOC100272217, ALKBH1, GDF7, CTDSPL, PHLDA1,
IRGQ, FOS, DMAC2L, COMMD5, CYB5R1, RBM7, NICOL1, RITA1, MIR3178, RPUSD1, RPL7A, MIR4657, PECAM1, NEUROG3, GABPB1-IT1, MMAB, SLC27A4, E2F5, ARMC3, SAMD12, KCNMB3, DDX54, GSX1, MIR124-3, DUSP1,
NOXA1, RPP25, NOCT, SNAP25, KCNK13, SDR42E1, GXYLT2, SEMA5B, CHCHD5, AP4S1, RPL9, EPHX2, FCHO2, RASSF7, COQ7, BSN, LYRM7, VIRMA, DNAH3, PIGW, DERL2, MPP2, YJU2, ROGDI, QARS,
DNAAF11, CLN3, BPGM, ERCC8, NQO1, RNASE6, ELAPOR1, MIR718, SNORA61, SLC25A39, HMGCL, COQ9, CYP26C1, ELAVL3, PDCL3, RBMS3, MAP6D1, CHCHD6, SLC35E4, ACAD11, AGBL2, CCR5, FAM234A, CDKN2B, KIF24,
MRPL47, SLC2A13, DISP1, SAMD12-AS1, CDK11A, AGO4, LOC389705, CYP51A1, FAM43A, GNMT, SNORA3B, DHDH, SF3B4, MTFR1L, FTSJ1, NPTXR, SEPSECS, DNAJC16, RIT1, DACT3, CRISPLD2, MTX3, FRZB, SEC31A, GNG8,
LOC100131347, MZT2B, ATG10, SNORD12C, IRAK1, SAMD8, NOP9, CNPPD1, CCDC184, JOSD2, GORASP1, SLC35G2, DHX33, ENAH, CENPM, ANKRD28, SOX5, CSNK1G1, IGF2BP1, FOXRED2, MIR3136, ADAMTS7, PUS1, DPYSL2, PDP2,
NSL1, EEF1AKMT3, MRPL21, GAREM1, GMPR, MYO9A, AP3B2, FAM156A, MIR3936HG, CFAP36, HAX1, PTDSS1, MYH7B, RGS19, BRAP, PRXL2C, LINC00574, HDGFL3, CCDC134, PYGL, CFAP92, PTCD3, PAXIP1, NMT2, PLXDC1,
ALG14, KATNAL1, EFCAB13, SNX20, COL9A3, LOC100130950, PSMC2, RASD1, PEX11G, CFAP276, SPMIP4, LIG1, RGS2, RNF32, RALGPS1, LGR5, SLC22A20P, LAMA3, RPUSD4, CD200, CALY, LINC00173, NVL, PTRH1, CYP2J2,
PBK, SHF, MIR4323, MIF4GD, DPP7, GAMT, FERRY3, CCDC59, SEPTIN9, CCT6A, RAPGEF3, IL12A, ALDH5A1, ANAPC4, EFCAB6, RPS6KA4, MRE11, COX11, PGAP1, BUD13, ANG, RAB15, HCG25, GNB4, SNORA38,
SNORD48, NAA80, KIAA0319, PACSIN2, CCNQ, CFAP119, BCL11A, KCNRG, CRYL1, MIR3148, CH25H, LDAH, C12orf60, RACGAP1, SNHG7, RPS28, NPHP1, NEFM, GAA, PRKACB, LRRIQ3, ARFGEF3, LIN52, HES2, PPP2R5B,
CCDC112, NMU, ADAT3, ATF5, LOC339529, BMS1P4, MANBA, NEIL3, RPL12, FAM241B, SLC25A24, BRAT1, FBXO44, NOC2L, INTS13, PTPN21, PVT1, PLEKHO2, GJC3, GPX3, ANKRD37, IL6, MYCBP, SNORD103A, SACK1G,
SNORD29, IFI27L2, HOXD1, NDUFB5, PRDX5, MFAP3L, KCNQ3, SDHAF4, KDM3B, PRKN, C1QL1, SLC66A1, ASB8, AGL, LOC100128239, MRPL20, SETD7, GATD1, CCDC85B, LOC100506688, COX8A, PSMC3IP, NPTX1, RINL, SCGB1C1,
PRMT5, TLCD3A, CTH, POLR1G, AGPAT4, GNG12, KLHDC8B, BUD31, SETBP1, ANKS1A, FUBP3, GRN, PPM1F, RAB3C, FAM222A, PRCP, HARS2, POLR3D, MVK, EIF4E2, MCM3AP-AS1, RUNX2, INIP, LINC01599, EIF2B5,
C18orf54, MRPS24, CD72, RAB5B, IGF2BP3, METTL25, KLHL3, PRLHR, ATP11C, PPIL6, CCNB1, GTSE1, CNTD1, SLC26A4, ARRDC3, CLDND2, LOC728743, SLC33A2, EIF6, RBL1, PHF10, SEPTIN7P2, KIF22, L3HYPDH, BET1L,
CIDECP1, ARV1, DPP9, SNORA44, EML1, ILDR2, MIR3154, HBM, RASL11B, FAM162A, NDUFV1, PROSER3, VPS35L, FAM234B, SLC2A4, CDKN2A-AS1, BRME1, NIT2, ARHGAP1, PDLIM7, CPNE3, SP9, CEP104, HTRA2, RELB,
MRNIP, CTPS1, MRPL2, SH3BGR, MIR4787, ING4, CEACAM1, BUB1, PALD1, ELMOD1, RBM43, PEX16, NR2F1, RASL10B, ACAT2, BIK, C8orf33, BIRC3, SLC12A9, SOAT2, GSS, HIGD2B, CCDC163, DRC3, SLC25A10,
SLC35D3, CAPNS1, SAV1, GAS5, ESPL1, ISYNA1, CCDC171, FBLN5, SFR1, COQ8B, SHISA2, APOL6, LOC554206, LIMA1, SCAMP4, RTN2, RNASE4, FNBP1L, PPM1J, KASH5, MAFB, ICMT, DYNLRB2, SNORD50A, DIMT1,
MED12L, NFKBIB, APOBEC4, SHISA3, FBXW9, FHIP1A, POU2F2, MTMR2, CHCHD10, ATXN1L, AKTIP, HID1, C20orf96, FDXR, FBXO47, CDC20, DEFB129, PROCA1, FBXL14, CPXM1, LOC100499484, FPGT-TNNI3K, PAFAH1B3, NME7, ENKD1,
FLJ33534, DHX30, SARS2, SLC22A17, GSK3A, FAM53A, DHX35, SNTA1, PPIEL, VCF2, PRO0611, GMDS, SMAGP, ATG16L2, RASAL1, KCTD18, AGPAT5, BLMH, AAMP, HIBADH, SP140L, RABAC1, PIK3AP1, MERTK, PFDN1,
PRR11, GBX1, COQ3, C11orf91, RBMS2, FMO5, PRXL2A, ANKRD24, GEMIN6, KLHL23, SLC16A5, FAM151B, BAG1, RPL39L, SLC25A27, SCN8A, RBBP8, MTRNR2L3, CABYR, CENPN, RFXANK, EXD3, PITPNB, AKIP1, RXRA,
SIM2, MLLT6, PLN, APOBEC3D, JAM2, OAT, DLEC1, MRPL12, EMC9, LIAS, GRHL2, GJB6, EPB41, NDUFAF2, ANKS3, MAB21L1, ADAMTSL4, EPN3, RCHY1, LBX2, H3C8, DCAF4, PDXDC1, SLC25A6, PDGFB,
FAAP100, DESI1, BUB1B, CALR3, GFER, QRSL1, PICK1, FHIP2B, HMGXB4, RTL8C, SHMT1, MRPL24, SEH1L, GOLGA8A, CXorf58, SLC25A19, AIRIM, C11orf71, CIDEB, RHEBL1, ARL5C, SERPINB1, EMSY, LARS2, PRSS12,
C3orf80, ACE, ARL11, ARHGEF40, C19orf53, SNORD56B, MRPL46, F2RL1, PEA15, RASAL3, S100PBP, RELL2, SDC3, BFAR, QDPR, BCAP29, DBN1, SLC22A5, SLC39A14, MYO19, ATP6V0A4, MLC1, FUT8, LOC440461, DZANK1,
RPS23, PFKM, EFNA4, FERMT3, LOC100506023, LRRC8D, SLC26A5, SLC38A7, LOC100506136, RPA3, AFG3L1P, FOXL2NB, GDAP2, CAND2, HEY2, CFAP43, DOCK8, PPIE, ADAMTS6, MCIDAS, SLC29A2, CARMIL1, POLQ, MRPL3, ATP6V0A1,
MITD1, LRRC49, GFRA2, DTWD1, DPYSL5, PDXP, KRT72, LAMC1, MAP4K1, LOC148709, POLR1A, DOLK, MEGF11, NBR2, MIR375, MSH3, SGCE, CFAP210, RNPS1, OAZ3, RHOQ, SGPL1, SERAC1, ORC2, SLC25A23,
IL6R, LIN28A, LOC100287042, EFHB, SERHL, NF1, DMRT2, FBLIM1, PRTFDC1, NARF, PACSIN3, HECTD4, KCNA1, APAF1, EXPH5, LGALS17A, EFNA3, EXOSC8, ISM1, ELMOD2, CELF6, AK7, CRIP3, QSOX1, CRELD1,
LATS2, PHPT1, SNRPD2, ATXN7L2, MARCHF4, NEDD4, CCNB2, CCDC40, GTF2F2, LOC100270746, IL17D, SH3PXD2A, GFPT2, EVA1C, MPPE1, GABPB2, PDCD1LG2, KDF1, LPGAT1, FLCN, FLJ42393, ALG2, AOPEP, CTTNBP2NL, BTBD6,
EPHB4, CENPF, MAPK11, F12, IRAK1BP1, FLNC, IL17RD, DLL4, BBS1, ABLIM2, CCNF, SENP1, RCOR2, IDNK, DMWD, CPT1C, NCAPD2, OVOL1, PEX11B, PPP1R14B, SLC39A9, DFFB, PPP4R4, MMP25, KBTBD11,
AK8, BPNT1, RIMKLA, HROB, CLIC3, PIBF1, LOC155060, IDH3B, ECHDC3, PRIM2, SEMA4B, LINC02381, BRF2, KIAA1549, LOC284798, CKAP4, NXN, SMIM26, NIFK, RAB20, RAB39A, LAMA5, MIR9-1, ERAL1, RASGEF1A,
CCDC150, ERMAP, IL13RA1, NT5M, CFAP126, MIR199B, C1orf115, ARHGAP19, KRT2, MIR3651, KRT10, SNORD68, GUSBP5, C1orf220, RIMS2, MCM2, JAML, PCNT, CHRNA5, HCG4, CPLANE2, SCNN1A, GTF2H5, ESCO2, PPP1R42,
CENPBD1P, PNMT, ABRAXAS2, HOXD11, POP7, ABT1, CCDC32, RNF123, DEF8, MRPL16, SLC25A11, FNDC11, PDHA1, FBXL20, ARHGAP5, BRCC3, MTCP1, DLX5, EIF1AY, DRC4, HAUS4, CCDC83, AOAH, C7orf25, DAPK2,
SNORD139, GALR2, APBA3, ELP2, RPS21, SERTAD4-AS1, ETV4, LOXL4, GPR176, NDUFA2, PXMP4, PIAS3, CRNDE, FLII, FLVCR2, CCNE2, GINS2, ETFDH, CERCAM, MARK4, GPSM2, SORD, DPY19L2P2, DPH6, IFT22,
BEND6, NAPEPLD, PEX39, KREMEN1, CFAP70, COX5B, PORCN, CIB2, C6orf52, SASS6, ZNF473CR, CITED1, FXYD7, MT2A, MIR320C1, CHMP6, CDKL2, CCDC159, SNRNP48, MELK, CACHD1, FMN1, ZFTA, CYP26B1, SLC18B1,
RPL27, HSPA6, AVEN, LAS1L, SNORA68, GSTA4, RAMAC, NATD1, SECTM1, BBS7, DKFZP434J0226, CDON, CTNNBIP1, NAPRT, RHBDL3, PGAP3, SHFL, FLJ42351, UQCC5, CMTM8, CCKBR, FAM161B, PPP2R3B, PHF24, MRPL30,
COL4A4, ALPL, IL18R1, CEP112, DENND10P1, CUEDC1, MRGPRX2, PRDM10-DT, ABCA2, POLR2L, DPF3, HPCAL4, POLR3K, DMXL2, SNORA71E, SNORA17A, SETD5, FGFR1OP2, EFNB3, ADISSP, NEK4, RETREG2, FRMD5, CRYZL1, DPCD,
GNPNAT1, LIX1L, DTX4, LOC150776, DPP3, SCAMP5, PLCB1, OSGEPL1, PRSS57, ATE1, DYNC2LI1, PCDHGC3, DNAJC30, SMIM13, FAM124B, GINS1, NACC1, ADAM22, C5orf34, FPGT, ELL3, DECR2, GTSF1L, ARFGAP3, HACD1,
MKNK2, MYOM2, BAIAP2, FZD4, DCTN6, GLTPD2, MCMDC2, HIRIP3, PTRHD1, PCDH18, C3orf52, PEG10
